Organism: Gallus gallus
Source: Gene Ontology annotations
Aspect: biological process
Evidence codes: IEA electronic annotation

Genes annotated directly (1):
- PNPT1 (polyribonucleotide nucleotidyltransferase 1): involved in, IEA

GO term: nuclear polyadenylation-dependent mRNA catabolic process
The chemical reactions and pathways occurring in the nucleus and resulting in the breakdown of a messenger RNA (mRNA) molecule, initiated by the enzymatic addition of a sequence of adenylyl residues (polyadenylation) at the 3' end the target mRNA.
Identifier: GO:0071042
Parent terms: is a polyadenylation-dependent mRNA catabolic process
